# ZNF12 (zinc finger protein 12)

Organism: Homo sapiens
Source: ChEA3 tissue library, pancreas
Content: genes co-expressed with the factor in samples of this tissue

Co-expressed genes (300):
CCNT1, SPIN3, CSNK1A1, RLIM, FASTKD2, WDCP, RBAK, TRPC1, HSPA4, ACAD11, TBC1D23, TNPO1, PIKFYVE, INTS2, ZNF597, DENND5B, MTX3, SF3B1, NUP133, SOCS6, LTN1, WDR35, TRUB1, DNAJC27, PPP4R2,
ZNF625-ZNF20, RNGTT, RRN3, ZNF658B, HSPA9, DCUN1D4, ZNF449, CMTR2, ZNF304, ZNF322, FXR1, ZUP1, UTP15, PRPF39, ZNF550, NUP58, DDX20, RAD17, OTUD3, SNX13, FAM199X, MFN1, GEMIN8P4, PANK3, MED23,
HOMER1, RARS1, GTF3C3, NARS1, TRIM23, CUL5, HBS1L, MATR3, CAND1, ELP1, XPO4, ZBTB6, CCDC117, ATL2, PIK3R4, ZNF24, TRIP12, HS2ST1, RBM27, VMA21, GTF3C4, SOCS4, XRN2, ZFYVE16, MATCAP2,
SP3, HMGCR, ALS2, COPB1, MARCHF7, IARS1, FAM169A, TENT4B, DCAF17, ABHD17B, FBXO11, PTPDC1, ETF1, PGAP1, IPPK, SMARCA1, TAF2, EFCAB7, MYOT, PAQR3, MIB1, ZNF569, FBXO45, ZNF615, OAT,
XPOT, TRAPPC8, BBS10, DMXL1, CCDC39, DESI2, OPA1, PHLDB2, EDRF1, GCFC2, THRAP3, MFSD8, ARK2N, ZNF235, ERCC6, FASTKD1, RC3H2, MIOS, SHLD2, RSPRY1, SLC71A1, PARG, UHMK1, ZFR, ZNF699,
DBR1, RANBP2, GFM1, ZNF227, SLC9A6, RNF14, HLTF, SPAG9, RELCH, ZNF354A, DNAJB14, TFRC, WDR47, RECQL, PDE10A, MBLAC2, ZNF77, BBS2, SMARCAD1, CANX, OSTCP1, MAP3K7, UHRF2, HMSD, ZNF658,
LARP4, ORC2, SPAST, ALG10B, TMEM135, NUP205, PMS1, FAF2, UBA6, SAMD8, SCML2, LRPPRC, KLHL12, SLC37A3, SLC30A5, TASOR2, KLHL28, ZNF75D, PCDHAC1, POLR2B, ZNF197, KPNA4, PAFAH1B2, ABCB7, DIRAS1,
ZMYM1, DCAF6, SIKE1, TOMM70, G3BP1, YES1, ZNF852, FBXO38, ZNF45, SELENOI, YWHAQ, POLI, KLHL15, ULK2, RPRD1A, EPRS1, LMAN1, XPO1, AKIRIN1, BTAF1, FNIP1, ZZZ3, ZFP30, MSANTD4, NUDT21,
HSDL1, RANBP6, TCEA1, ELP2, GALNT11, RP11-562I5.1, ZNF879, POT1, MIER3, GARS1, GAPVD1, RHOT1, DNER, AC011290.5, GTF2H2C_2, FOXN2, PTAR1, TIGD4, SLC25A12, IMPA1, RMP64, TMED2, MIS12, ZNF484, ZNF177,
E2F6, BCL2L13, FAN1, WTAP, DNAJA2, PRMT9, PTCD3, HPS5, ZNF627, ABHD10, DHX40, SMG8, PHTF2, ZBED8, USP37, LIPA, ATF2, TBC1D12, AHCTF1, CSDE1, IARS2, GPBP1, PDHX, TRIM37, CTAGE7P,
ADAM17, LIN7C, SMAD5, CCDC121, FGFR1OP2, MTREX, BZW1, KLHL18, NUFIP2, ARSK, ZNF84, BIRC2, CMTM6, DNAJC13, PPAT, NAA35, RP11-835E18.4, HNRNPC, MTIF2, ZFP1, TXNRD3, TMX2P1, RAPGEF6, SENP5, POLR2D,
GTF2H1, RP11-474D14.2, WDR43, LMBR1, HSF2, ZNF594, RPS6KC1, SIRT1, AC074141.1, SCAMP1, KLHL27, AASDHPPT, ZNF644, SAR1A, TMX3, DNM1L, LARS1, ZC3H11A, LRRC40, DCUN1D1, SBNO1, ZNF443, RNMT, ADNP2, ORC3
